sprouting angiogenesis
Macaca mulatta, Gene Ontology annotations

The extension of new blood vessels from existing vessels into avascular tissues, this process includes the specialization of endothelial cells into leading tip and stalk cells, proliferation and migration of the endothelial cells and cell adhesion resulting in angiogenic sprout fusion or lumen formation.

Identifier: GO:0002040
Parent terms: is a angiogenesis
Child terms with annotated genes: cell migration involved in sprouting angiogenesis (18); blood vessel endothelial cell proliferation involved in sprouting angiogenesis (3); endothelial tip cell fate specification (1)
Aspect: biological process
Evidence codes: IBA biological aspect of ancestor; IEA electronic annotation; ISS sequence or structural similarity

Genes annotated directly (1):
- RAMP2 (receptor activity modifying protein 2): involved in, ISS

Genes annotated directly: involved in, IBA (9):
- FLT1 (fms related receptor tyrosine kinase 1)
- NRP1 (neuropilin 1)
- PGF (placental growth factor)
- RECK (reversion inducing cysteine rich protein with kazal motifs)
- RNF213 (ring finger protein 213)
- VEGFA (vascular endothelial growth factor A)
- VEGFB (vascular endothelial growth factor B)
- VEGFC (vascular endothelial growth factor C)
- VEGFD (vascular endothelial growth factor D)

Genes annotated directly: involved in, IEA (13):
SEMA3E, THBS1, CDH13, PARVA, RSPO3, E2F8, TEK, JMJD6, PTK2B, E2F7, ANGPT1, OTULIN, NAXE

Genes annotated directly: involved in, IBA; IEA (4):
FLT4, ESM1, LOXL2, ADGRA2

Further genes annotated to more specific terms (21):
- ROBO1 (roundabout guidance receptor 1)
- CLEC14A (C-type lectin domain containing 14A)
- PIK3R3 (phosphoinositide-3-kinase regulatory subunit 3)
- DLL1 (delta like canonical Notch ligand 1)
- MIA3 (MIA SH3 domain ER export factor 3)
- EFNB2 (ephrin B2)
- EHD4 (EH domain containing 4)
- GREM1 (gremlin 1, DAN family BMP antagonist)
- ADTRP (androgen dependent TFPI regulating protein)
- CDH5 (cadherin 5)
- GPLD1 (glycosylphosphatidylinositol specific phospholipase D1)
- MICALL1 (MICAL like 1)
- SRF (serum response factor)
- AKT1 (AKT serine/threonine kinase 1)
- EPHB4 (EPH receptor B4)
- EGR3 (early growth response 3)
- NR4A1 (nuclear receptor subfamily 4 group A member 1)
- SLIT2 (slit guidance ligand 2)
- BMPER (BMP binding endothelial regulator)
- BMP4 (bone morphogenetic protein 4)
- NRARP (NOTCH regulated ankyrin repeat protein)
